Organism: Drosophila melanogaster
Source: Gene Ontology annotations
Aspect: biological process
Evidence codes: IMP mutant phenotype

Genes annotated directly (1):
- Cka: involved in, IMP PMID:37138087

GO term: positive regulation of JUN kinase activity
Any process that activates or increases the frequency, rate or extent of JUN kinase activity.
Identifier: GO:0043507
Synonyms: positive regulation of JUNK activity; up regulation of JNK activity; up-regulation of JNK activity; upregulation of JNK activity
Parent terms: is a positive regulation of MAP kinase activity; is a regulation of JUN kinase activity
